Transcription factor: FOXD4L1 (forkhead box D4 like 1)
Species: Homo sapiens
Database: ChEA3 tissue library, colon
Content: genes co-expressed with the factor in samples of this tissue

Co-expressed genes (300):
FOXD4 MPP3 ALOXE3 CBARP TP73 CCNP EPOP STIP1 MINAR1 GUCA1B PAK6 ULBP3 PPAT KPNA2 TGM1 SENP3-EIF4A1 INTS2 ZIC2 CHRNA10 PSMD12 YRDC HSP90AB1 TMEM81 AOC2 GPR3
CCNE1 UBE2O EXOSC9 DHX30 RTN4R CDC25A NOC2L CDCA2 BTG3 CCNF TAF4B WDR75 RRP1B LRRC8E NME1 HSF2 PLD6 EZH2 PLAC8L1 CBX2 MCIDAS PPAN-P2RY11 NMU KIF18B AHSA1
KHSRPP1 ERCC6L POLG2 ALYREF FOXD4L3 DHX37 CPNE7 CCT2 MEX3D METAP2 FOXK2 LRRC39 PDCD11 CDCA5 LYG1 DDN POLR3G HSPA4 CDCA4 CBX8 RTN4RL1 QSOX2 LYAR EMC8 CTU2
OTX1 NKIRAS1 RRN3 NUP153 ELAC2 AC026954.6 ZSCAN12P1 BOP1 CHAF1A SOCS7 NKRF SNRPB DBIL5P DNAAF3 SLBP LRIT3 PRDX1 PAX9 ILF2 H2AZ1 GPR75 AIRIM QRICH2 CCT8 NUP188
GTSE1 ATP6V1E2 ARHGAP19 BIRC5 SMG8 MCM2 NOP2 SNAPC4 TEX10 PRPF4 RPF2 LMNB2 ESF1 POLR3H CDC20 RFWD3 C1QBP PRMT5 EIF2S1 PIP5K1A GTPBP3 EXO1 CGB7 CILP2 SPINDOC
UBE2S ELOVL3 UBFD1 KIF23 STIL MRM3 TMEM201 ORC1 UHRF1 RSL1D1 MCM10 FSCN1 SLC25A32 WDCP UTP18 SHCBP1 RP11-472B18.1 YWHAG EIF4A3 DHX9 CDCA8 XPO5 FGFRL1 WNT10B RECQL4
TERT WDR3 RBMXL2 POLR1B UCP3 TRIM37 CFAP53 NUFIP1 ABCE1 RP11-460N20.7 KLK14 DUSP4 RCC1 BAIAP2 CCT4 RAC3 NUP93 FAM241B ARID3C UNC5A TRIM28 SLC39A6 NAA15 RPL22L1 CCT3
SMN1 RRP9 TCP1 UBQLN1 JAG2 NOC3L TEDC2 KIFC1 RAD54L POMGNT2 ARHGEF4 XRCC6 MAFG RNF151 NCAPG AEN PLK1 FTSJ3 CNTF CDK2 RAD23B NIPA1 GEMIN4 DDX21 MRPS23
ADGRL1 RACGAP1 MSLNL LHX2 CDT1 NPM3 PPRC1 ABCF2 MCM3 B3GNT4 TWNK KMT5A ABHD10 TRAP1 PSMB7 DNMT1 RP11-1167A19.6 CAD CACYBP SMU1 PRC1 USP10 PARP2 RPS6KB1 EME1
USP39 PCGF6 TIMM44 MCMBP ARHGAP11A POP1 TICRR CTD-2008P7.6 ZNF670 ZNF77 ERH KIF2C WDR43 KITLG SUPV3L1 CDC6 RAE1 CDH24 NAT10 BUB1B ESPL1 UTP4 ZMYND19 GTPBP4 PINX1
SAPCD2 FRMD5 MATCAP2 CEP85 SKA3 RP11-155G14.5 FOXD4L6 ZNF286A MCM5 BYSL DNAJC2 DDX10 STK35 PCNPP3 KIF26A NOP14 THOP1 ENTR1 CTD-3138B18.4 RUVBL2 ETF1 TXNL4A TMEM38A FKBPL ARHGAP39
DBR1 MSH4 LTV1 NCAPG2 MAD2L1 CEP55 RAET1K KIF14 PKMYT1 ALKBH2 LHB ONECUT3 CAMSAP1 DEPDC1B RPA1 MAGEA2 CACNA1B ZBTB11 RUMY4 YBX1 GEMIN5 EEF1A2 ZNF317 PBK CHD5
